Organism: Homo sapiens
Source: Harmonizome
Gene-disease associations sourced from curated repositories, GWAS catalogues, animal models and the scientific literature

Congenital Absence Of Penis: TOE1
Duane'S Syndrome: COL25A1
Coxa Magna: TBX4, TRPS1
  Widening of the femoral head and neck. (Human Phenotype Ontology, HP_0003279)
Nestor Guillermo Progeria Syndrome: BANF1
Paratracheal Lymphadenopathy: ACE
Subacute Necrotising Encephalomyopathy: SURF1
Microtia, First Degree: FGF3, MED12, TBX15
  Presence of all the normal ear components and the median longitudinal length more than two standard deviations below the mean. (Human Phenotype Ontology, HP_0011266)
Diffuse Palmoplantar Keratoderma With Painful Fissures: DSG1
Cockayne-Pelizaeus-Merzbacher Disease: LMNB1, PLP1
Thyroid Hormone Resistance: F2R, THRB, TXNRD2
Adenosine Monophosphate Deaminase Deficiency: AMPD1, AMPD3
Monocarboxylate Transporter I Deficiency: SLC16A1
Gelatinous Droplike Corneal Dystrophy: TACSTD2
Recurrent Ovarian Serous Adenocarcinoma: CD44
Cocaine Delirium: SLC6A3
Persistent Foramen Ovale: F5
Dilated Cardiomyopathy Secondary To Viral Myocarditis: DES, ISG15, TICAM1, TRIM69
Acute Cerebellar Ataxia: PRRT2
Hemosiderotic Fibrolipomatous Tumor: BRAF, OGA, SMUG1, TGFBR3
Striatonigral Degeneration, Infantile, Mitochondrial: MT-ATP6
Focal Dermal Hypoplasia: ALB, GC, HCCS, PORCN, WNT3A
  OMIM mapping confirmed by DO. [SN]. (Human Disease Ontology, DOID_2120)
Proliferative Diabetic Retinopathy - Quiescent: HMGB1, HMOX1, MMP14, MMP9, SIRT1, VEGFA
Haemophilia A With Anti Factor Viii: ARLN
Clostridium Difficile Diarrhea: CXCL8
Mad Hatter Disease: JUN, S100B
Temtamy Preaxial Brachydactyly Syndrome: CHSY1, TGDS
  An autosomal recessive disease that is characterized by brachydactyly, hyperphalangism of digits, facial dysmorphism, dental anomalies, sensorineural hearing loss, delayed motor and mental development, and growth retardation and has_material_basis_in homozygous mutation in the CHSY1 gene. (Human Disease Ontology, DOID_0050814)
Fine Corneal Edema: COL8A2
Familial Hemolytic Uremic Syndrome: CAPG, CD46, CFH
Communication Disorders, Developmental: FOXP2
Liver Disease Parenchymal: DLAT

Collection: DisGeNET Gene-Disease Associations
